Organism: Homo sapiens
Source: Harmonizome dataset CTD Gene-Chemical Interactions
Set type: chemical
Association: gene-chemical associations by manual literature curation
Measurement: association by literature curation

Genes (7):
AKT1, BCL2L1, BID, CASP3, CTSD, MAP1LC3B, PARP1

Gene list: pepstatin
A peptide that has formula C34H63N5O9. (Chemical Entities of Biological Interest Ontology, CHEBI_7989)
Link: http://ctdbase.org/detail.go?type=chem&acc=C031375
